# Pancreatic islet cell tumors

Organism: Homo sapiens
Source: Enrichr library Rare Diseases AutoRIF Gene Lists
Set type: genes associated with a disease
Resource: https://amp.pharm.mssm.edu/geneshot/

Genes (49):
RBP2 TSC2 PCNA KMT2B TEK NKX2-1 MEN1 SCG5 HIF1A SKP1 TRH MYC CASP3 POMC CCK CUL2 GLP1R COIL TYR PKD2 MSC VHL SMAD2 SERPINB8 RET
LARS1 NOTCH1 VIP CHGA IGF2BP2 MTOR TRPA1 MARS1 SMS CGA MNT RALBP1 VBP1 MRC1 ELL OAT IAPP KDM5A SYP SRC VEGFA MKI67 SMAD4 KMT2A
